Disease: immunodeficiency 117
Species: Xenopus laevis
Database: Alliance of Genome Resources disease annotations
Description: A T cell and NK cell immunodeficiency that is characterized by increased susceptibility to disseminated mycobacterial infection apparent in early childhood and that has material basis in homozygous mutation in the IRF1 gene on chromosome 5q31.
Identifier: DOID:0061083
Synonyms: IMD117; Immunodeficiency 117, mycobacteriosis, autosomal recessive
Parent terms: is a autosomal recessive disease; is a T cell and NK cell immunodeficiency; is a Nontuberculous Mycobacterium Infections
Evidence codes: IEA electronic annotation

Associated genes (2):
- irf1.L (interferon regulatory factor 1 L homeolog): implicated via orthology, IEA based on IRF1 (Hsa)
- irf1.S (interferon regulatory factor 1 S homeolog): implicated via orthology, IEA based on IRF1 (Hsa)
